Disease: NOONAN SYNDROME 3
Species: Homo sapiens
Database: DisGeNET, all sources
UMLS: C1860991
Class: Disease or Syndrome

Score 0.3 or more (1):
- KRAS (KRas proto-oncogene, GTPase)

Score 0.1 to 0.3 (5):
- RAF1 (Raf-1 proto-oncogene, serine/threonine kinase)
- HRAS (HRas proto-oncogene, GTPase)
- PTPN11 (protein tyrosine phosphatase non-receptor type 11)
- SOS1 (SOS Ras/Rac guanine nucleotide exchange factor 1)
- SHOC2 (SHOC2 leucine rich repeat scaffold protein)

Score below 0.1, mostly text-mined (5):
BRAF, EIF4E, EPHB2, MAPK1, MAPK3
